GO0005123 death receptor binding
Mus musculus, miEAA, miRWalk GO mature

microRNAs (9):
mmu-miR-124-3p, mmu-miR-149-5p, mmu-miR-155-5p, mmu-miR-181a-5p, mmu-miR-19b-3p, mmu-miR-26a-5p, mmu-miR-30e-5p, mmu-miR-324-3p, mmu-miR-451a
